# TG(18:3(6Z,9Z,12Z)/18:4(6Z,9Z,12Z,15Z)/22:5(4Z,7Z,10Z,13Z,16Z))

Organism: Homo sapiens
Source: Harmonizome dataset HMDB Metabolites of Enzymes
Set type: metabolite
Association: protein-metabolite associations by manual literature curation
Measurement: association by literature curation

Genes (34):
- APOA1 (apolipoprotein A1)
- APOA4 (apolipoprotein A4)
- APOA5 (apolipoprotein A5)
- APOB (apolipoprotein B)
- APOC3 (apolipoprotein C3)
- APOE (apolipoprotein E)
- CD36 (CD36 molecule (CD36 blood group))
- CEL (carboxyl ester lipase)
- CES1 (carboxylesterase 1)
- CETP (cholesteryl ester transfer protein)
- CPT1A (carnitine palmitoyltransferase 1A)
- CPT1B (carnitine palmitoyltransferase 1B)
- CPT2 (carnitine palmitoyltransferase 2)
- DGAT1 (diacylglycerol O-acyltransferase 1)
- DGAT2 (diacylglycerol O-acyltransferase 2)
- LIPA (lipase A, lysosomal acid type)
- LIPC (lipase C, hepatic type)
- LIPE (lipase E, hormone sensitive type)
- LIPF (lipase F, gastric type)
- LIPG (lipase G, endothelial type)
- LPL (lipoprotein lipase)
- MGLL (monoglyceride lipase)
- MOGAT1 (monoacylglycerol O-acyltransferase 1)
- MOGAT2 (monoacylglycerol O-acyltransferase 2)
- MOGAT3 (monoacylglycerol O-acyltransferase 3)
- MTTP (microsomal triglyceride transfer protein)
- P4HB (prolyl 4-hydroxylase subunit beta)
- PLB1 (phospholipase B1)
- PNLIP (pancreatic lipase)
- PNLIPRP1 (pancreatic lipase related protein 1)
- PNLIPRP2 (pancreatic lipase related protein 2 (gene/pseudogene))
- PNPLA3 (patatin like domain 3, 1-acylglycerol-3-phosphate O-acyltransferase)
- PNPLA4 (patatin like domain 4, phospholipase and triacylglycerol lipase)
- SLC27A1 (solute carrier family 27 member 1)

Link: http://www.hmdb.ca/metabolites/HMDB53187
